Organism: Homo sapiens
Source: KEA3, PhosphoSitePlus 2021 library
Content: substrates from PhosphoSitePlus

Substrates (10):
- ANKRD28 (ankyrin repeat domain 28)
- CACNB2 (calcium voltage-gated channel auxiliary subunit beta 2)
- CEACAM1 (CEA cell adhesion molecule 1)
- HDAC4 (histone deacetylase 4)
- KCNJ11 (potassium inwardly rectifying channel subfamily J member 11)
- KCNQ1 (potassium voltage-gated channel subfamily Q member 1)
- OCLN (occludin)
- SCN5A (sodium voltage-gated channel alpha subunit 5)
- TPD52 (tumor protein D52)
- TTN (titin)

Kinase: CAMK2D (calcium/calmodulin dependent protein kinase II delta)
